primary amine oxidase activity
Homo sapiens, Harmonizome dataset GO Molecular Function Annotations 2023

Catalysis of the reaction: a primary amine + H2O + O2 = an aldehyde + NH3 + hydrogen peroxide. (Gene Ontology, GO_0008131)

Link: http://amigo.geneontology.org/amigo/term/GO:0008131
Set type: molecular function
Association: gene-molecular function associations from curated gene annotations
Measurement: association by literature curation

Genes (7):
- AOC1 (amine oxidase copper containing 1)
- AOC2 (amine oxidase copper containing 2)
- AOC3 (amine oxidase copper containing 3)
- IL4I1 (interleukin 4 induced 1)
- MAOA (monoamine oxidase A)
- MAOB (monoamine oxidase B)
- VCAM1 (vascular cell adhesion molecule 1)
